Organism: Bos taurus
Source: Gene Ontology annotations
Aspect: biological process
Evidence codes: IEA electronic annotation

Genes annotated directly (1):
- GNAI1 (G protein subunit alpha i1): involved in, IEA

Further genes annotated to more specific terms (1):
- PYY (peptide YY)

GO term: regulation of eating behavior
Any process that modulates the frequency, rate or extent of eating behavior.
Identifier: GO:1903998
Synonyms: regulation of eating behaviour
Parent terms: is a regulation of feeding behavior
Regulates: regulates eating behavior
Child terms with annotated genes: negative regulation of eating behavior (1)
